Organism: Homo sapiens
Source: Gene Ontology annotations
Aspect: biological process
Evidence codes: TAS traceable author statement

Genes annotated directly (1):
- LNPEP (leucyl and cystinyl aminopeptidase): involved in, TAS

GO term: antigen processing and presentation of exogenous peptide antigen via MHC class I, TAP-independent
The process in which an antigen-presenting cell expresses a peptide antigen of exogenous origin on its cell surface in association with an MHC class I protein complex following intracellular transport via a pathway not requiring TAP (transporter associated with antigen processing). The peptide is typically a fragment of a larger exogenous protein which has been degraded within the cell. Class I here refers to classical class I molecules.
Identifier: GO:0002480
Synonyms: exogenous peptide antigen processing and presentation via MHC class I, TAP-independent; TAP-independent antigen processing and presentation of exogenous peptide antigen via MHC class I; TAP-independent exogenous peptide antigen processing and presentation via MHC class I
Parent terms: is a antigen processing and presentation of exogenous peptide antigen via MHC class I
